tRNA exon ligation
Bos taurus, Gene Ontology annotations

An RNA exon ligation process that rejoins two exons of a pre-tRNA which has had the intron removed.

Identifier: GO:0000968
Parent terms: is a RNA exon ligation; part of tRNA splicing, via endonucleolytic cleavage and ligation
Aspect: biological process
Evidence codes: IEA electronic annotation

Genes annotated directly (1):
- TSLIG1 (tRNA splicing ligase complex subunit 1): involved in, IEA
